Disease: autosomal recessive hyaline body myopathy
Species: Homo sapiens
Database: Rat Genome Database disease ontology annotations
Description: A hyaline body myopathy that has material basis in compound heterozygous or homozygous mutation in MYH7 on 14q11.2.
Identifier: DOID:0111268
Synonyms: autosomal recessive myosin storage congenital myopathy 7B; autosomal recessive myosin storage myopathy; CMYO7B; CMYP7B; congenital myopathy 7B; MSMB
Parent terms: is a autosomal recessive disease; is a hyaline body myopathy
Evidence codes: EXP inferred from experiment; IAGP association of genotype and phenotype

Genes annotated directly (1):
- MYH7 (myosin heavy chain 7): EXP from CTD; IAGP from OMIM; IAGP from ClinVar PMID:10563488; 21 more
